microRNA set: RFC4
Species: Homo sapiens
Database: miEAA, miRTarBase mature

microRNAs (3):
hsa-miR-192-5p, hsa-miR-193b-3p, hsa-miR-215-5p
